Cell type: Crypt stem cell, Intestine, Colorectal Cancer
Species: Homo sapiens
Database: CellMarker 2.0
Cell Ontology: CL:0002250
Papers: DNA methylation and chromatin modifiers in colorectal cancer. Molecular aspects of medicine 2019 (PMID 31028771)
Tissue: Intestine
Condition: Colorectal Cancer

Marker genes (5):
- ASCL2 (achaete-scute family bHLH transcription factor 2): review (PMID 31028771)
- FOXQ1 (forkhead box Q1): review (PMID 31028771)
- LGR5 (leucine rich repeat containing G protein-coupled receptor 5): review (PMID 31028771)
- PROM1 (prominin 1): reported as CD133; review (PMID 31028771)
- SOX9 (SRY-box transcription factor 9): review (PMID 31028771)
